Organism: Homo sapiens
Source: Harmonizome dataset KEGG Pathways
Set type: pathway
Association: protein-pathway associations from curated pathways
Measurement: association by literature curation

Genes (53):
HPD ADH1C ADH6 FAH LCMT1 ALDH3A1 PRMT6 TYR PNMT TYRP1 ALDH3B2 PRMT8 HEMK1 ADH5 GOT1 PRMT5 CARM1 DBH COMT PNPLA3 PRMT2 METTL2B PRMT3 NAA80 GOT2
ECH1 BUD23 ADH4 AOX1 ESCO2 PRMT7 GSTZ1 AOC3 LCMT2 SH3GLB1 DDC ADH7 ALDH3B1 AOC2 ADH1A MAOA DCT TH MAOB ADH1B ALDH1A3 TAT MIF ADHFE1 ESCO1
HGD TPO METTL6

Set: tyrosine metabolism
The chemical reactions and pathways involving tyrosine, an aromatic amino acid, 2-amino-3-(4-hydroxyphenyl)propanoic acid. (Gene Ontology, GO_0006570)
Link: http://www.genome.jp/kegg/pathway/hsa/hsa00350.html
